Organism: Mus musculus
Source: Alliance of Genome Resources curated wild-type expression
Aspect: anatomical structure

Genes expressed here (58):
- Tal1 (T cell acute lymphocytic leukemia 1): (TS22, immunohistochemistry) PMID:8118024
- Clec3a (C-type lectin domain family 3, member a): (TS22, immunohistochemistry) PMID:29146595
- P3h1 (prolyl 3-hydroxylase 1): (TS21, RNA in situ) PMID:18798549
- Col24a1 (collagen, type XXIV, alpha 1): (TS22, RNA in situ) PMID:12874293
- Spred2 (sprouty-related EVH1 domain containing 2): (TS21, knock-in reporter) PMID:20882678
- Amer1 (APC membrane recruitment 1): (TS22, RNA in situ) PMID:20503382
- Col10a1 (collagen, type X, alpha 1): (TS22, RNA in situ) PMID:11804779; (TS22, RNA in situ) PMID:15981023; 5 more
- Sox5 (SRY (sex determining region Y)-box 5): (TS22, RNA in situ) PMID:19815519
- Cacna1c (calcium channel, voltage-dependent, L type, alpha 1C subunit): (TS22, immunohistochemistry) PMID:16059921
- Tenm4 (teneurin transmembrane protein 4): (TS21, RNA in situ) PMID:24648313
- Gli1 (GLI-Kruppel family member GLI1): (TS22, RNA in situ) PMID:9486541
- Prdm1 (PR domain containing 1, with ZNF domain): (TS22, immunohistochemistry) PMID:12204275
- Gadd45b (growth arrest and DNA-damage-inducible 45 beta): (TS22, RNA in situ) PMID:16144844
- Timp3 (tissue inhibitor of metalloproteinase 3): (TS22, RNA in situ) PMID:11165481
- Ptprv (protein tyrosine phosphatase receptor type V): (TS22, knock-in reporter) PMID:15042706
- Ncoa1 (nuclear receptor coactivator 1): (TS21, RNA in situ) PMID:9708794
- Mmp9 (matrix metallopeptidase 9): (TS22, RNA in situ) PMID:11165481
- Ifitm5 (interferon induced transmembrane protein 5): (TS22, RNA in situ) PMID:18442316
- Hoxc10 (homeobox C10): (TS21, knock-in reporter) PMID:19623272
- Erg (ETS transcription factor): (TS21, RNA in situ) PMID:26542169
- Papss2 (3'-phosphoadenosine 5'-phosphosulfate synthase 2): (TS21, RNA in situ) PMID:17436279
- Fancc (Fanconi anemia, complementation group C): (TS21, RNA in situ) PMID:8789444
- Hoxd9 (homeobox D9): (TS22, RNA in situ) PMID:2569970
- Col2a1 (collagen, type II, alpha 1): (TS22, RNA in situ) PMID:24269712; (TS22, RNA in situ) PMID:11804779; 6 more
- Fbln2 (fibulin 2): (TS21, RNA in situ) PMID:8850569
- Pecam1 (platelet/endothelial cell adhesion molecule 1): (TS22, immunohistochemistry) PMID:11165481
- Tsc22d1 (TSC22 domain family, member 1): (TS21, RNA in situ) PMID:10473130
- Nrp2 (neuropilin 2): (TS22, RNA in situ) PMID:11165481
- Mmp13 (matrix metallopeptidase 13): (TS22, RNA in situ) PMID:7669731
- Hoxa10 (homeobox A10): (TS21, RNA in situ) PMID:8625796; (TS22, RNA in situ) PMID:8625796
- Gas1 (growth arrest specific 1): (TS22, RNA in situ) PMID:11356029
- Spp1 (secreted phosphoprotein 1): (TS22, RNA in situ) PMID:11165481
- Esr1 (estrogen receptor 1 (alpha)): (TS22, RNA in situ) PMID:10330493
- Col1a1 (collagen, type I, alpha 1): (TS22, RNA in situ) PMID:18832069
- Irx3 (Iroquois related homeobox 3): (TS21, immunohistochemistry) PMID:28059449; (TS22, immunohistochemistry) PMID:28059449
- Bmp3 (bone morphogenetic protein 3): (TS22, RNA in situ) PMID:11165481
- Bmpr1b (bone morphogenetic protein receptor, type 1B): (TS22, RNA in situ) PMID:10644413
- Adam8 (a disintegrin and metallopeptidase domain 8): (TS22, RNA in situ) PMID:15580619
- Chrd (chordin): (TS21, RNA in situ) PMID:10767089
- Ccn2 (cellular communication network factor 2): (TS22, RNA in situ) PMID:15981023
- Trps1 (transcriptional repressor GATA binding 1): (TS21, RNA in situ) PMID:11285235
- Zfp445 (zinc finger protein 445): (TS22, RNA in situ) PMID:19815519
- Slc16a2 (solute carrier family 16 (monocarboxylic acid transporters), member 2): (TS22, RT-PCR) PMID:19133747
- Matn1 (matrilin 1, cartilage matrix protein): (TS21, RNA in situ) PMID:26542169
- Ihh (Indian hedgehog): (TS22, RNA in situ) PMID:11165481; (TS22, RNA in situ) PMID:9486541; 1 more
- Sox6 (SRY (sex determining region Y)-box 6): (TS22, RNA in situ) PMID:19815519
- Bmp6 (bone morphogenetic protein 6): (TS22, RNA in situ) PMID:9486541
- Sox9 (SRY (sex determining region Y)-box 9): (TS22, immunohistochemistry) PMID:28059449; (TS22, immunohistochemistry) PMID:34968783; 4 more
- Timp1 (tissue inhibitor of metalloproteinase 1): (TS22, RNA in situ) PMID:2120112; (TS21, RNA in situ) PMID:2120112; 1 more
- Mmp14 (matrix metallopeptidase 14 (membrane-inserted)): (TS22, RNA in situ) PMID:11165481
- Slc7a8 (solute carrier family 7 (cationic amino acid transporter, y+ system), member 8): (TS22, RT-PCR) PMID:19133747
- Kdr (kinase insert domain protein receptor): (TS22, RNA in situ) PMID:11165481; (TS22, RNA in situ) PMID:7647376
- Ofcc1 (orofacial cleft 1 candidate 1): (TS22, RNA in situ) PMID:19766735
- Cacna1h (calcium channel, voltage-dependent, T type, alpha 1H subunit): (TS22, immunohistochemistry) PMID:16059921
- Slc7a5 (solute carrier family 7 (cationic amino acid transporter, y+ system), member 5): (TS22, RT-PCR) PMID:19133747
- Gas2 (growth arrest specific 2): (TS21, immunohistochemistry) PMID:10049561
- Tle1 (transducin-like enhancer of split 1): (TS22, RNA in situ) PMID:8645603
- Vegfa (vascular endothelial growth factor A): (TS22, RNA in situ) PMID:11165481; (TS22, RNA in situ) PMID:7647376

Structure: femur cartilage condensation
Identifier: EMAPA:17742
Parent terms: is a hindlimb cartilage condensation; part of upper leg mesenchyme
